GO Biological Process Annotations 2023
Organism: Homo sapiens
Source: Harmonizome
curated annotations of genes with biological processes

ALDH4A1, AOC1, PRODH (proline catabolic process; The chemical reactions and pathways resulting in the breakdown of proline (pyrrolidine-2-carboxylic acid), a chiral, cyclic, nonessential alpha-amino acid found in peptide linkage in proteins. (Gene Ontology, GO_0006562))
BHMT ('de novo' L-methionine biosynthetic process)
GATA3, SIX1 (mesonephric tubule formation; The developmental process pertaining to the initial formation of a mesonephric tubule from unspecified parts. A mesonephric tubule is an epithelial tube that is part of the mesonephros. (Gene Ontology, GO_0072172))
GARS1, KARS1 (diadenosine polyphosphate biosynthetic process; The chemical reactions and pathways resulting in the formation of diadenosine polyphosphate, a derivative of the nucleoside adenosine with phosphate groups attached. (Gene Ontology, GO_0015960))
BECN2, GPRASP1 (G protein-coupled receptor catabolic process; The chemical reactions and pathways resulting in the breakdown of a G-protein coupled receptor. (Gene Ontology, GO_1990172))
AURKB, CHMP4C, VPS4A, ZFYVE19 (mitotic cytokinesis checkpoint signaling)
ABAT, DRD2, DRD3, DRD4 (behavioral response to cocaine; Any process that results in a change in the behavior of an organism as a result of a cocaine stimulus. (Gene Ontology, GO_0048148))
TNXB (positive regulation of cell fate determination)
ACTB, SNCA (regulation of norepinephrine uptake; Any process that modulates the frequency, rate or extent of the directed movement of the neurotransmitter norepinephrine into a cell. (Gene Ontology, GO_0051621))
ADCY1, ADCY8, IFNG, IL4, ITGB1 (neuroinflammatory response)
ABCA3, ISG15 (positive regulation of protein oligomerization; Any process that activates or increases the frequency, rate or extent of protein oligomerization. (Gene Ontology, GO_0032461))
TBX1 (semicircular canal development; The progression of the semicircular canal from its initial formation to the mature structure. (Gene Ontology, GO_0060872))
GATA3, GPC3, LHX1, OXSR1, PAX2 (nephric duct morphogenesis; The process in which the anatomical structures of the nephric duct are generated and organized. A nephric duct is a tube that drains a primitive kidney. (Gene Ontology, GO_0072178))
B4GALT4, B4GALT6 (lactosylceramide metabolic process)
DARS2, YARS2 (amino acid activation; The modification of an amino acid to an active form, for incorporation into a peptide, protein or other macromolecule. (Gene Ontology, GO_0043038))
CTH (protein-pyridoxal-5-phosphate linkage via peptidyl-N6-pyridoxal phosphate-L-lysine; The modification of peptidyl-lysine to form N6-pyridoxal phosphate-L-lysine. (Gene Ontology, GO_0018272))
FCGR2B, HLA-G, LILRB1, TMEM176B (negative regulation of dendritic cell differentiation; Any process that stops, prevents or reduces the frequency, rate or extent of dendritic cell differentiation. (Gene Ontology, GO_2001199))
MYOC, NRG1 (ERBB3 signaling pathway; A series of molecular signals initiated by binding of a ligand to the tyrosine kinase receptor ERBB3 on the surface of a cell. The pathway ends with regulation of a downstream cellular process, e.g. transcription. ERBB3 receptors have impaired kinase activity and rely on the kinase activity of the heterodimer partner for activation and signal transmission. (Gene Ontology, GO_0038129))
ABCA2, PLA2G10, SHH, SREBF2 (negative regulation of cholesterol efflux; Any process that decreases the frequency, rate or extent of cholesterol efflux. Cholesterol efflux is the directed movement of cholesterol, cholest-5-en-3-beta-ol, out of a cell or organelle. (Gene Ontology, GO_0090370))
GAS6, POSTN (response to vitamin K; Any process that results in a change in state or activity of a cell or an organism (in terms of movement, secretion, enzyme production, gene expression, etc.) as a result of a vitamin K stimulus. (Gene Ontology, GO_0032571))
PARP1, PARP2, PARP3 (DNA ADP-ribosylation)
APP, ROBO1, ROBO2, ROBO3 (axon midline choice point recognition; The recognition of molecules at the central nervous system midline choice point by an axon growth cone; this choice point determines whether the growth cone will cross the midline. (Gene Ontology, GO_0016199))
PARK7 (guanine deglycation, glyoxal removal)
LYN (positive regulation of mast cell proliferation; Any process that activates or increases the rate or extent of mast cell proliferation. (Gene Ontology, GO_0070668))
TRNT1, WDR82, ZC3H4 (RNA surveillance; The set of processes involved in identifying and degrading defective or aberrant RNAs. (Gene Ontology, GO_0071025))
ADIPOQ (detection of oxidative stress; The series of events in which a stimulus indicating oxidative stress is received and converted into a molecular signal. (Gene Ontology, GO_0070994))
GGT1, GGT2P, GGT3P, PAM, PGLYRP2 (peptide modification; The covalent alteration of one or more amino acid residues within a peptide, resulting in a change in the properties of that peptide. (Gene Ontology, GO_0031179))
DHDDS, DPM1, DPM2, DPM3, SRD5A3 (polyprenol metabolic process; The chemical reactions and pathways involving polyprenols, prenols with more than 4 isoprenoid residues, which may be all-trans, or a mixture of cis and trans. (Gene Ontology, GO_0016093))
HRH3, HTR1A, HTR1B, LILRB1 (regulation of serotonin secretion; Any process that modulates the frequency, rate or extent of the regulated release of serotonin. (Gene Ontology, GO_0014062))
KDM3A (formaldehyde biosynthetic process; The chemical reactions and pathways resulting in the formation of formaldehyde (methanal, H2C=O), the simplest aldehyde. (Gene Ontology, GO_0046293))
